GO term: motor behavior
Species: Sus scrofa
Database: Gene Ontology annotations
Description: The specific neuromuscular movement of a single organism in response to external or internal stimuli.
Identifier: GO:0061744
Parent terms: is a behavior
Child terms with annotated genes: psychomotor behavior (2)
Aspect: biological process
Evidence codes: IEA electronic annotation

Genes annotated directly: involved in, IEA (5):
DCTN1, NR3C1, PRKAA1, SLC1A1, VPS54

Further genes annotated to more specific terms (2):
- C5H12orf57 (chromosome 5 C12orf57 homolog)
- GRP (gastrin releasing peptide)
